dCTP diphosphatase activity
Bos taurus, Gene Ontology annotations

Catalysis of the reaction: dCTP + H2O = dCMP + H+ + diphosphate.

Identifier: GO:0047840
Synonyms: dCTP pyrophosphatase activity
Parent terms: is a nucleoside triphosphate diphosphatase activity
Aspect: molecular function
Evidence codes: IBA biological aspect of ancestor; IEA electronic annotation; ISS sequence or structural similarity

Genes annotated directly (1):
- DCTPP1 (dCTP pyrophosphatase 1): enables, IEA; ISS; IBA
